Organism: Candidozyma auris
Source: Gene Ontology annotations
Aspect: biological process
Evidence codes: IEA electronic annotation

Genes annotated directly (1):
- B9J08_002173: acts upstream of or within, IEA

GO term: potassium ion export across plasma membrane
The directed movement of potassium ions from inside of a cell, across the plasma membrane and into the extracellular region.
Identifier: GO:0097623
Synonyms: potassium export across plasma membrane; potassium ion export from cell
Parent terms: is a potassium ion transmembrane transport; is a export across plasma membrane
